GO term: double-strand break repair via break-induced replication
Species: Gallus gallus
Database: Gene Ontology annotations
Description: The error-free repair of a double-strand break in DNA in which the centromere-proximal end of a broken chromosome searches for a homologous region in an intact chromosome. DNA synthesis initiates from the 3' end of the invading DNA strand, using the intact chromosome as the template, and progresses to the end of the chromosome.
Identifier: GO:0000727
Parent terms: is a double-strand break repair via homologous recombination
Aspect: biological process
Evidence codes: IBA biological aspect of ancestor

Genes annotated directly: involved in, IBA (4):
- MCM2 (minichromosome maintenance complex component 2)
- MCM3 (minichromosome maintenance complex component 3)
- MCM4 (minichromosome maintenance complex component 4)
- MCM6 (minichromosome maintenance complex component 6)
